extracellular space (GO:0005615)
Homo sapiens, miEAA, GO Annotations mature

microRNAs (232):
hsa-let-7a-5p, hsa-let-7b-3p, hsa-let-7b-5p, hsa-let-7c-5p, hsa-let-7d-3p, hsa-let-7d-5p, hsa-let-7e-5p, hsa-let-7f-5p, hsa-let-7g-5p, hsa-let-7i-5p, hsa-miR-1-3p, hsa-miR-100-5p, hsa-miR-101-3p, hsa-miR-103a-3p, hsa-miR-106a-5p, hsa-miR-106b-3p, hsa-miR-106b-5p, hsa-miR-107, hsa-miR-10a-5p, hsa-miR-10b-5p, hsa-miR-122-5p, hsa-miR-1249-3p, hsa-miR-125a-5p, hsa-miR-125b-2-3p, hsa-miR-125b-5p,
hsa-miR-126-3p, hsa-miR-126-5p, hsa-miR-127-3p, hsa-miR-1273h-3p, hsa-miR-128-3p, hsa-miR-1296-5p, hsa-miR-1301-3p, hsa-miR-1306-5p, hsa-miR-1307-3p, hsa-miR-1307-5p, hsa-miR-130a-3p, hsa-miR-130b-3p, hsa-miR-130b-5p, hsa-miR-132-3p, hsa-miR-133a-3p, hsa-miR-134-5p, hsa-miR-136-3p, hsa-miR-139-5p, hsa-miR-140-3p, hsa-miR-140-5p, hsa-miR-141-3p, hsa-miR-142-3p, hsa-miR-142-5p, hsa-miR-143-3p, hsa-miR-144-3p,
hsa-miR-144-5p, hsa-miR-1468-5p, hsa-miR-146a-5p, hsa-miR-148a-3p, hsa-miR-148b-3p, hsa-miR-148b-5p, hsa-miR-150-3p, hsa-miR-150-5p, hsa-miR-151a-3p, hsa-miR-151a-5p, hsa-miR-151b, hsa-miR-152-3p, hsa-miR-15a-5p, hsa-miR-15b-3p, hsa-miR-15b-5p, hsa-miR-16-2-3p, hsa-miR-16-5p, hsa-miR-17-5p, hsa-miR-181a-2-3p, hsa-miR-181a-3p, hsa-miR-181a-5p, hsa-miR-181b-5p, hsa-miR-181c-3p, hsa-miR-181c-5p, hsa-miR-181d-5p,
hsa-miR-182-5p, hsa-miR-183-5p, hsa-miR-185-3p, hsa-miR-185-5p, hsa-miR-186-5p, hsa-miR-18a-3p, hsa-miR-18a-5p, hsa-miR-191-3p, hsa-miR-191-5p, hsa-miR-192-5p, hsa-miR-194-5p, hsa-miR-197-3p, hsa-miR-199a-3p, hsa-miR-199a-5p, hsa-miR-199b-3p, hsa-miR-199b-5p, hsa-miR-19a-3p, hsa-miR-19b-3p, hsa-miR-204-5p, hsa-miR-205-5p, hsa-miR-20a-5p, hsa-miR-20b-5p, hsa-miR-21-3p, hsa-miR-21-5p, hsa-miR-210-3p,
hsa-miR-212-3p, hsa-miR-215-5p, hsa-miR-22-3p, hsa-miR-221-3p, hsa-miR-221-5p, hsa-miR-222-3p, hsa-miR-223-3p, hsa-miR-223-5p, hsa-miR-23a-3p, hsa-miR-24-2-5p, hsa-miR-24-3p, hsa-miR-25-3p, hsa-miR-25-5p, hsa-miR-26a-5p, hsa-miR-26b-5p, hsa-miR-27a-3p, hsa-miR-27b-3p, hsa-miR-28-3p, hsa-miR-28-5p, hsa-miR-29a-3p, hsa-miR-29b-3p, hsa-miR-29c-3p, hsa-miR-301a-3p, hsa-miR-30a-3p, hsa-miR-30a-5p,
hsa-miR-30b-5p, hsa-miR-30c-5p, hsa-miR-30d-5p, hsa-miR-30e-3p, hsa-miR-30e-5p, hsa-miR-31-5p, hsa-miR-3158-3p, hsa-miR-3173-5p, hsa-miR-320a-3p, hsa-miR-320b, hsa-miR-320c, hsa-miR-323a-3p, hsa-miR-323b-3p, hsa-miR-328-3p, hsa-miR-331-3p, hsa-miR-335-3p, hsa-miR-335-5p, hsa-miR-338-3p, hsa-miR-339-3p, hsa-miR-340-3p, hsa-miR-340-5p, hsa-miR-342-3p, hsa-miR-342-5p, hsa-miR-345-5p, hsa-miR-3605-3p,
hsa-miR-361-3p, hsa-miR-361-5p, hsa-miR-3615, hsa-miR-363-3p, hsa-miR-370-3p, hsa-miR-374a-3p, hsa-miR-374a-5p, hsa-miR-374b-5p, hsa-miR-375-3p, hsa-miR-376c-3p, hsa-miR-378a-3p, hsa-miR-381-3p, hsa-miR-384, hsa-miR-409-3p, hsa-miR-410-3p, hsa-miR-411-5p, hsa-miR-421, hsa-miR-423-3p, hsa-miR-423-5p, hsa-miR-424-3p, hsa-miR-424-5p, hsa-miR-425-5p, hsa-miR-4286, hsa-miR-431-5p, hsa-miR-432-5p,
hsa-miR-4433b-5p, hsa-miR-4446-3p, hsa-miR-4508, hsa-miR-451a, hsa-miR-454-3p, hsa-miR-4632-3p, hsa-miR-4732-3p, hsa-miR-4732-5p, hsa-miR-484, hsa-miR-485-5p, hsa-miR-486-3p, hsa-miR-486-5p, hsa-miR-487b-3p, hsa-miR-493-5p, hsa-miR-500a-3p, hsa-miR-501-3p, hsa-miR-5010-5p, hsa-miR-502-3p, hsa-miR-505-3p, hsa-miR-505-5p, hsa-miR-5189-5p, hsa-miR-532-3p, hsa-miR-532-5p, hsa-miR-548o-3p, hsa-miR-550a-3p,
hsa-miR-574-3p, hsa-miR-576-5p, hsa-miR-584-5p, hsa-miR-589-5p, hsa-miR-590-5p, hsa-miR-625-3p, hsa-miR-628-3p, hsa-miR-636, hsa-miR-6511a-3p, hsa-miR-6511b-3p, hsa-miR-652-3p, hsa-miR-654-3p, hsa-miR-660-5p, hsa-miR-664a-3p, hsa-miR-671-3p, hsa-miR-744-5p, hsa-miR-766-3p, hsa-miR-769-5p, hsa-miR-7706, hsa-miR-7849-3p, hsa-miR-874-3p, hsa-miR-877-5p, hsa-miR-889-3p, hsa-miR-92a-3p, hsa-miR-92b-3p,
hsa-miR-93-3p, hsa-miR-93-5p, hsa-miR-937-3p, hsa-miR-941, hsa-miR-98-5p, hsa-miR-99a-5p, hsa-miR-99b-5p
